Organism: Homo sapiens
Source: GenCC gene-disease validity submissions

Genes (1):
- TNFRSF1A (TNF receptor superfamily member 1A): definitive (autosomal dominant, Ambry Genetics); definitive (autosomal dominant, ClinGen) PMID:10199409 PMID:11239851; definitive (autosomal dominant, Illumina) PMID:10199409 PMID:10902757; strong (autosomal dominant, Labcorp Genetics (formerly Invitae)) PMID:11175303 PMID:15312137; 4 more

Disease: TNF receptor 1-associated periodic fever syndrome
Identifier: MONDO:0007727
